Gene class: Liver - T-cells (cell type enriched in tissue)
Species: Homo sapiens
Database: Human Protein Atlas

Genes (74):
- ACAP1 (ArfGAP with coiled-coil, ankyrin repeat and PH domains 1)
- ANO9 (anoctamin 9)
- ANXA2R (annexin A2 receptor)
- APOBEC3D (apolipoprotein B mRNA editing enzyme catalytic subunit 3D)
- APOBEC3H (apolipoprotein B mRNA editing enzyme catalytic subunit 3H)
- ARHGAP45 (Rho GTPase activating protein 45)
- ATP2A3 (ATPase sarcoplasmic/endoplasmic reticulum Ca2+ transporting 3)
- BCL11B (BCL11 transcription factor B)
- CARMIL2 (capping protein regulator and myosin 1 linker 2)
- CCL5 (C-C motif chemokine ligand 5)
- CD2 (CD2 molecule)
- CD3D (CD3 delta subunit of T-cell receptor complex)
- CD3E (CD3 epsilon subunit of T-cell receptor complex)
- CD3G (CD3 gamma subunit of T-cell receptor complex)
- CD5 (CD5 molecule)
- CD6 (CD6 molecule)
- CD8A (CD8 subunit alpha)
- CD8B (CD8 subunit beta)
- CD96 (CD96 molecule)
- CLEC2D (C-type lectin domain family 2 member D)
- CRTAM (cytotoxic and regulatory T cell molecule)
- CXCR3 (C-X-C motif chemokine receptor 3)
- DEF6 (DEF6 guanine nucleotide exchange factor)
- DTHD1 (death domain containing 1)
- FCER2 (Fc epsilon receptor II)
- GBP5 (guanylate binding protein 5)
- GFI1 (growth factor independent 1 transcriptional repressor)
- GPR171 (G protein-coupled receptor 171)
- GZMH (granzyme H)
- GZMK (granzyme K)
- ICOS (inducible T cell costimulator)
- IL2RG (interleukin 2 receptor subunit gamma)
- ITGAL (integrin subunit alpha L)
- ITK (IL2 inducible T cell kinase)
- LCK (LCK proto-oncogene, Src family tyrosine kinase)
- LTB (lymphotoxin beta)
- LY9 (lymphocyte antigen 9)
- MAP4K1 (mitogen-activated protein kinase kinase kinase kinase 1)
- MCOLN2 (mucolipin TRP cation channel 2)
- NLRC3 (NLR family CARD domain containing 3)
- P2RY10 (P2Y receptor family member 10)
- PATL2 (PAT1 homolog 2)
- PRKCQ (protein kinase C theta)
- PSTPIP1 (proline-serine-threonine phosphatase interacting protein 1)
- PTPN22 (protein tyrosine phosphatase non-receptor type 22)
- PTPN7 (protein tyrosine phosphatase non-receptor type 7)
- RASAL3 (RAS protein activator like 3)
- RASGRP1 (RAS guanyl releasing protein 1)
- RHOH (ras homolog family member H)
- SEPTIN1 (septin 1)
- SHISAL2A (shisa like 2A)
- SIRPG (signal regulatory protein gamma)
- SLAMF1 (signaling lymphocytic activation molecule family member 1)
- SLAMF6 (SLAM family member 6)
- SLAMF7 (SLAM family member 7)
- SP140 (SP140 nuclear body protein)
- SPIB (Spi-B transcription factor)
- SPOCK2 (SPARC (osteonectin), cwcv and kazal like domains proteoglycan 2)
- SYTL1 (synaptotagmin like 1)
- TAGAP (T cell activation RhoGTPase activating protein)
- TBC1D10C (TBC1 domain family member 10C)
- THEMIS (thymocyte selection associated)
- TMC8 (transmembrane channel like 8)
- TRAC (T cell receptor alpha constant)
- TRAF3IP3 (TRAF3 interacting protein 3)
- TRAT1 (T cell receptor associated transmembrane adaptor 1)
- TRBC1 (T cell receptor beta constant 1)
- TRBC2 (T cell receptor beta constant 2)
- TRBV27 (T cell receptor beta variable 27)
- TRBV7-2 (T cell receptor beta variable 7-2)
- TRGC2 (T cell receptor gamma constant 2)
- UBASH3A (ubiquitin associated and SH3 domain containing A)
- ZBP1 (Z-DNA binding protein 1)
- ZNF831 (zinc finger protein 831)
